Set: PMC12464728-HSR2-8-e71283-s008.pdf-360-YBX3_YBX3
Species: Homo sapiens
Database: Harmonizome dataset Rummagene Transcription Factor Associations 2026
Study: PMC12464728
Set type: transcription factor
Association: gene-transcription factor associations from automated text-mining of biomedical literature
Measurement: association by text-mining

Genes (46):
ZIC5, ERF, SP8, SP6, BARHL2, NEUROD1, DMRT2, ZNF677, EBF1, ZNF415, ZNF598, MYB, PITX3, UNCX, CREB3L3, PRDM12, PHOX2A, GRHL1, HOXB4, DUXA, PRDM2, ZNF146, LIN28A, POU4F2, BAZ2A,
ARNT, ZNF669, LHX5, ZNF813, FOXB2, TET3, CENPS, RARG, ZNF273, ZBTB42, KLF15, ZNF609, POU5F1, RFX4, ST18, HMGA2, ZNF429, ETV5, SOX4, ZNF750, FOSL1
